Set: otic vesicle formation (GO:0030916)
Species: Danio rerio
Database: FishEnrichr library GO Biological Process GeneRIF
Set type: genes linked to the term through PubMed papers that mention both

Genes (12):
- ahr2 (aryl hydrocarbon receptor 2)
- bmp7a (bone morphogenetic protein 7a)
- gsc (goosecoid)
- hdac1 (histone deacetylase 1)
- nherf1a (NHERF family PDZ scaffold protein 1a)
- osbpl2a (oxysterol binding protein-like 2a)
- osbpl2b (oxysterol binding protein-like 2b)
- sox2 (SRY-box transcription factor 2)
- sox3 (SRY-box transcription factor 3)
- sox9b (SRY-box transcription factor 9b)
- sparc (secreted protein, acidic, cysteine-rich (osteonectin))
- tfap2a (transcription factor AP-2 alpha)
